# SB-210486

Organism: Homo sapiens
Source: Probes & Drugs

Targets (9):
- CSNK1A1 (casein kinase 1 alpha 1): inhibitor; biochemical pActivity 5.87
- CSNK1D (casein kinase 1 delta): inhibitor; biochemical pActivity 6.55
- CSNK1E (casein kinase 1 epsilon): inhibitor; biochemical pActivity 6.15
- MAPK11 (mitogen-activated protein kinase 11): biochemical pActivity 7.16
- MAPK12 (mitogen-activated protein kinase 12): biochemical pActivity 7.16
- MAPK13 (mitogen-activated protein kinase 13): biochemical pActivity 7.16
- MAPK14 (mitogen-activated protein kinase 14): inhibitor; biochemical pActivity 6.29
- MAPK9 (mitogen-activated protein kinase 9): inhibitor; biochemical pActivity 5.68
- MAPKAPK2 (MAPK activated protein kinase 2): inhibitor; biochemical pActivity 6.44
